GO term: Smc5-Smc6 complex
Species: Dictyostelium discoideum
Database: Gene Ontology annotations
Description: A conserved complex that contains a heterodimer of SMC proteins (Smc5p and Smc6p, or homologs thereof) and several other proteins, and is involved in DNA repair and maintaining cell cycle arrest following DNA damage. In S. cerevisiae, this is an octameric complex called Mms21-Smc5-Smc6 complex, with at least five of its subunits conserved in fission yeast and humans.
Identifier: GO:0030915
Parent terms: is a SUMO ligase complex; part of condensed chromosome
Aspect: cellular component
Evidence codes: IBA biological aspect of ancestor; IEA electronic annotation; ISS sequence or structural similarity

Genes annotated directly (5):
- DDB_G0279231 (hypothetical protein): part of, IEA; IBA
- DDB_G0281991 (hypothetical protein): part of, IEA; IBA
- DDB_G0289341 (hypothetical protein): part of, IEA; IBA
- smc5 (AAA ATPase domain-containing protein): part of, ISS; IBA
- smc6 (AAA ATPase domain-containing protein): part of, ISS; IBA
